Organism: Homo sapiens
Source: GTRD 20.06 (part 2 of 5)
Method: at least one ChIP-seq meta-cluster of the factor in the promoter, -1000 to +100 bp from the transcription start site

Bound genes, continued:
KRTAP2-4, SLC2A8, H2BC5, SAXO1, LRRC14, AC073530.1, PFN2, EXOSC5, ZMYND8, NORAD, AC027644.3, ENSG00000270775, HOXA5, ENSG00000254851, EXOC2, PPP1R35, AC015712.7, SNORA57, PKN2, ORC4, SEPTIN4-AS1, YTHDF2, ENSG00000242136, Telomerase-vert, CCDC39-AS1,
CMPK1P2, RSBN1, ENSG00000280326, ENSG00000281501, TUSC1, ENSG00000269303, LAMC2, HLA-E, COX7A2, ENSG00000246263, APBA2, RN7SKP9, GPATCH8, SNRK, VMA12, RNU6-1031P, TRAM1, DHX58, ENSG00000272989, LRATD2, SRPK2, VPS4B, SNHG8, DRC2, FLNC-AS1,
OGFOD3, ENSG00000259164, SRD5A3-AS1, TNPO3, ST6GALNAC5, ENSG00000235944, MAF1, THAP7, TGIF1, ENSG00000188365, KIN, PEAK1, BBC3, LINC00973, MRNIP-DT, SAMHD1, IL18, SNX30, MRPS10, IFT172, ZNF221, TMEM54, DCPH1, MATN1, DDX11,
NTN4, NVL, SLC9A4, EML2, SLC39A13-AS1, SLC20A2, CENPF, SLC33A2, CDH24, PPIE, BTF3, PLEKHG4, SUGCT, NAF1, RNU2-21P, TIGD4, RAD54B, NABP1, YARS1, DCTN6, DNAJC27, BACE2, DSC2, PSMD1, CCND1,
SNAP23, RPL14P3, MRPL15, RNA5SP21, ZNF646, ENSG00000260443, UGP2, NUP85, ABRAXAS1, TRAPPC4, LOC100287840, CARNMT1, RPS29, AC005392.1, RNF5, ENSG00000280893, AGO1, ENSG00000215838, TM4SF1-AS1, LINC02569, AP3S2, ENSG00000254554, RAD54L, TBP, LOC105372143,
LOC100507250, HES1, WDPCP, ENSG00000225727, KIF11, ADGRV1, RAD17, GBA1LP, MMP10, DDX59-AS1, ZNF317, CFAP36, NDFIP2-AS1, POM121L2, PDLIM5, PLXNB3, LINC01564, CORO7-PAM16, EOLA2, SYT1, SENP1, PMF1, SULT1B1, HGS, MRPS16,
RAP1A, LYRM4, TUBB8P1, ZNF813, SBNO1, AGO3, RFC3, AC073896.4, MRPL42, ENSG00000273674, HSPB3, LEPR, SBF2-AS1, EOLA2-DT, STK10, WDR5B, 7SK, ERCC1, KLF10, RNU6-380P, INPPL1, PCDHGB4, HRAT17, ZNF687, ANKIB1,
SLC35B4, TOLLIP-DT, ABCC4, STAU2-AS1, RGMB-AS1, TRAPPC14, LOC124903422, HMGCR, LIN9, FNIP1, TWNK, OTUD6B-AS1, RELN, TNFRSF19, ENSG00000263063, ZER1, SNORD104, RNU6-117P, WDR48, RCAN1, AVPI1, ENSG00000277427, MSANTD2, COX8CP1, LINC00863,
LOC100289230, CACTIN, DNAJC27-AS1, GPS1, IMPG1, DUSP28, UQCC1, TENM4-AS1, GYG1, RN7SL3, ID3, MIR210HG, KANK1, HNRNPD, ENSG00000233117, RNU1-19P, COL22A1, ENSG00000253603, LINC02722, ZMAT3, LOC100533706, TDRD10, H4C4, AKT3, RPS6KB1,
UBE3C, TMEM132A, ANKRD20A11P, SNHG4, DPH1, ENSG00000258704, AL732437.1, ASB15, TAS1R1, GIPR, ENSG00000278982, HK2-DT, WDR55, KLKP1, LOC101929566, PDZK1IP1, DNAJC4, ZSWIM8, TRAV2, IL20, NAB1, GMFB, GTF2A1-AS1, KLK6, RABL3,
ENSG00000225216, ENSG00000257800, MEF2D, AC026124.2, FBXO47, STRIP1, HCG18, HEATR5B, VANGL2, ENSG00000255508, MAMDC2, AC020978.5, DOCK8, TMEM86A, DHX38, LINC02292, EFNA4, USP16, PDP2, RAB11A, ENSG00000183929, MSANTD3, HEPHL1, AC022613.2, ERP44,
ARAP2, ENSG00000255443, ENSG00000228737, PHRF1, SLC7A8, FGL1, SUPT3H, WDR54, ZNF587B, GPR157, SGMS2, PLPP3, AC027307.1, ENSG00000226419, ERLIN2, QTRT2, RNFT1-DT, FGFR2, PCDHGC3, GCC2-AS1, MACO1, DXO, CCDC107, CEP170B, MIR5188,
AC108488.2, AC002310.4, RAF1, NECAP1, LAMTOR5, ZEB1, RNU6-1145P, POLR2B, ZNF503-AS2, ARL14EP, AC005519.1, ZSCAN2, KCTD8, PLIN2, IARS2, ZNF775, CNBD2, RPS4XP16, AC016773.1, TAPBP, LDAH, PLIN3, AC115102.1, VAMP8, RHOBTB2-AS1,
CNPY4, NFX1, CCT6A, RAD9B, ADAT3, ENSG00000105988, MIR148B, ENSG00000260498, UTP14A, MOK, PCDHGA12, INPP4B, LZTR1, KCNAB1, AJ003147.1, MIR4432HG, TP53I3, DBT, ARHGEF9, TENT4B, EEF1B2, P4HA2, ZNF677, GULP1, LOC105372480,
SLC35B2, SMARCA5, STX10, HPS4, MAMSTR, ATP8B2, LYSMD4, RPL6, LGALS1, FA2H, IGSF8, AC087388.1, ENSG00000240875, FAM86DP, TIMMDC1, RNU6-592P, MIR1322, TPP2, KDM1B, FDPSP9, RNF213-AS1, INSIG1-DT, ENSG00000234476, AC110769.2, ZBTB48,
FSCN1, CAMSAP2, RUFY1, NEMF, ANKS3, GPALPP1, DYNC2LI1, TRBV8-1, RAB40C, AL049775.3, TNFRSF10B-AS1, DPYD, MRPL34, AC137936.1, MORN1, BCL7B, FLVCR1, SMCR8, CIDECP1, TIA1, TTC4, CSTA, CCK, MFAP2, THUMPD3-AS1,
MYSM1, FADS1, RAD1, RSPH14, RBMXL1, ALKBH6, ITLN2, AL353771.1, AP005482.3, ALDOC, ENSG00000258325, ZNF594, AC233280.1, RN7SKP175, CXCL2, ZNF436-AS1, USP39, ANK3, ACCS, GUSBP11, ENSG00000279257, RIPK4, MIR1255A, WASH3P, TAF8,
ZNF12, ATXN2, PET100, HOXB5, TTLL11-IT1, SFTPC, HOOK1, CCT6P1, HMGA1, ZC3HC1, ENTPD3-AS1, TMEM63C, KPNA3, OAS3, ENSG00000277460, NECTIN3, AC091705.1, CDCP1, ENSG00000267905, BRD4, KDM3A, LMO7-AS1, RN7SL521P, FANCD2OS, ARAP1,
INPP5K, PIAS4, ZNF385A, PYROXD1, SLC1A4, ENSG00000259687, ATP13A2, DRG1, SYNJ2BP-COX16, ZNF468, SEPTIN6, TMEM60, CCNE1, MIR200C, SLC16A5, ZNF235, ENSG00000227068, FRG1BP, MORN3, ENSG00000249623, NIPBL, SNORD96A, SEPTIN9-DT, E2F3, RPS15A,
HCP5, CYC1, AADACP1, ZNF236, IRAK1BP1, ANKRD16, HMGB2, CASP8, DELE1, INPP5A, PELP1, BTG1, TARS1, NIN, RNA5SP194, ENSG00000225506, WNT5B, ENSG00000224043, STARD13-AS, TIGD1, DENND2C, SMC4, TNC, ERCC6L, DYRK2,
RNF141, NMNAT1, NELFE, CEP85, POLDIP2, LY96, ADGRG6, NDUFB4, ENSG00000250519, ENSG00000269590, TPD52L2, ITGA2B, ATP1A1, SATB1, DICER1, ABI3BP, PCNX1, GLIS2, EML4, HERC5, CENPQ, ZNF766, ENSG00000277718, ENSG00000249786, SGCZ,
KCNAB2, RRAGA, TMEM203, H2BC4, PHACTR4, SMNDC1, MIR99AHG, STX4, ENSG00000252211, ZFAND6, ITSN1, EPHA4, RPS3, ENSG00000234816, SMIM7, CCDC124, RNU4-1, FHAD1, GINS2, AL353801.3, AL365295.1, FIBP, ENSG00000179277, FBXL7, LRRC41,
RNA5SP162, AC103724.3, TSPAN6, APP, SC5D, ARF3, ELOVL3, AC115618.1, AC008063.2, ANAPC16, YIPF2, WTAPP1, RASSF1, TARDBP, MAN1A2, GYS1, AC007881.3, PGF, AC034223.1, SERPINB2, EID2B, PDE4DIPP6, ENSG00000256417, EDF1, NOM1,
PHB2, AC006111.1, THBS3-AS1, SRI, ENTPD7, SEPTIN7-DT, ZFC3H1, ISOC1, FAT1, MIR3124, VPS13B, NUP62, LACTB2-AS1, PLCH1, KATNA1, LDHB, BCL6B, HGH1, ENSG00000278678, RPS14P6, LOC124903587, TAOK2, GLB1, FAM167A, ENSG00000217041,
MARCHF5, ENSG00000183674, RNASEH2C, ENSG00000227803, ENSG00000279602, ENSG00000237259, NUDCD2, TMEM160, PLAC1, NUDT17, RNA5SP60, MUC22, MMGT1, FERMT2, INO80, AC007637.1, NICOL1, HEXA-AS1, PTPN18, EPO, WDR24, MIR3155A, EIF2B2, MIR4439, ENSG00000258465,
ATG16L1, CPNE2, RNU4ATAC, NLN, ZNF491, NCKAP5L, GDPD1, TFEB, ENSG00000269546, HDHD5, ST7-AS1, SLC27A3, PTEN, MELTF, RPL31P46, ITPKC, SH3BP5L, SAP18, ENSG00000248452, ENSG00000223866, RPL23AP66, TYW2, MYO18B, STRADA, ZNF606,
HNRNPH1, ENSG00000278999, AC009127.1, LINC00607, DOK1, MTMR4, SEC22B, NT5C, CBFB, ADSS2, RPAIN, LMBRD1, AL355490.2, RNF128, AL807752.3, TLCD3B, ENSG00000237021, MGMT, SNORA9, ZNF781, STIP1, PLCZ1, IRAK4, COX5A, COL5A2,
AC068724.1, RPS6, DPF3, IFT52, ANKRD39, LINC02015, ENSG00000271395, RCC1, NDUFA7, AASS, ENSG00000267376, SEC61G, SEC31B, PCGF3, DUS3L, ME2, CAD, LINC02192, CCDC91, RUVBL2, FAM86B3P, EVI2A, AC005540.1, SGF29, ZNF511-PRAP1,
LOC122526780, GPX8, IL15RA, SLC37A2, ABCC5, ENSG00000274430, TMEM40, S100A11, DLG4, HOXA4, ZNF300P1, NFAT5, ARRDC3, DBN1, CACNB1, NOL12, ENSG00000230021, BLMH, CEP152, EPB41L2, STPG1, RIOX1, CDA, ARMH4, RBM39,
ZNF546, SUPT4H1, MPG, AL008635.1, EIF1AD, STRIP2, PRELID1, TPI1, XRCC4, AP005137.2, SMAD4, PDIA4, SOCS5, RNF214, VWA7, GGACT, CCDC144CP, AC021739.5, TOMM70, ZNF674-AS1, RNF130, RNY1P11, SNX14, DNAJB1, DOCK2,
STAT3, NAA20, RNVU1-4, RDH5, FAM193A, HERC3, UBN2, CLIC4, ENSG00000226659, ENSG00000217862, RNF149, AIDA, ENSG00000246560, MLLT10, RNA5SP213, PTK2B, TUFT1, UQCC4, MYO1E, R3HDM2, ENSG00000238045, SFPQ, DMKN, CLDN12, MMP19,
MSRA, CALU, LINC02068, ACYP1, GLRA1, AC090617.3, CNNM3, POLR2F, AL033504.1, URB1, F13A1, RPL30P9, CIC, DNASE1L1, RBM12, RNU6-612P, MRPL36, AKAP10, TRIP6, GTF2B, HTR7P1, BRCA1, TYW1, DLL1, SNUPN,
AFDN, TRIM65, CALM1, EPC1-AS1, C1orf167, VAMP1, KRTAP4-8, LOC105370792, KIAA0513, KCTD14, LNX1-AS2, DDX24, STRBP, ENSG00000262481, PALM, ZNF449, SDAD1P1, PCSK9, SLC39A11, NFKBIB, ENSG00000232546, ZNF436, MAML3, ITGAL, ENSG00000280265,
AL355075.3, KLRC1, RNU6-883P, RDX, TMEM67, PIKFYVE, SLC18B1, CCDC14, PANK3, NCAPH2, CCDC102B, NCBP1, FBXO32, EVI5, AC015908.4, SMPD4, ENSG00000141979, CA13, INTS15, C9orf43, PDE8A, ENSG00000272146, SHROOM3, IMPA2, ENSG00000224086,
ALDH4A1, ADK, OR10J6P, USP31, AC007029.1, IL32, SPATA1, SH3TC1, ZNF791, LINC01149, RN7SL26P, PALB2, SUPV3L1, CDC42BPG, RNMT, SEPTIN11, ENSG00000279886, ZBTB20, STAB2, B9D2, LTBP1, FAM87B, TMBIM6, DARS2, TSTD1,
GARIN5A, C1orf226, ENHO, TBCCD1, SMIM10L2B, VDAC1, ZSCAN20, PCNT, RELL2, NDUFS8, KCTD18, AC133106.1, ENSG00000225760, MEGF8, ABITRAM, BLTP2, METTL14, SMG1P3, AC104116.1, AF213884.3, SLC39A3, CCDC77, RNF10, ESS2, ENSG00000254363,
AL354836.1, ISOC2, FUBP1, RNF145, ENSG00000178882, AGTPBP1, MYNN, AL353651.1, ENSG00000269646, EIF2AK3, PTPN2, VPS18, COL2A1, ZNF229, LOC101928053, ENSG00000279200, BAIAP2L1, NUPR1, ZNF700, ENSG00000235910, CNTRL, MGA, CAPN1, UBE2L5, LIPE,
CHD2, ENSG00000267335, NDUFB8, DENND5B, AL355994.3, ENSG00000279962, PSTPIP2, PAFAH2, EYA1, CTNNBIP1, CBR3-AS1, ENSG00000225402, RARS1, TCF12, DYNLT3, ENSG00000251516, UPRT, FAAP20, ENSG00000196605, NIPSNAP2, TEX55, ZCRB1, LSS, AL807740.1, WDR18,
ENSG00000253552, CISTR, SFMBT1, LINC01730, TBC1D13, ENSG00000233055, CASP4, ZCWPW1, WDR11-DT, XKR8, LINC03143, C1orf50, BAG1, PRRC2C, GAR1-DT, GADD45B, TLE2, EGLN2, CD59, ATAD5, MIR6781, MIR100HG, RUVBL1-AS1, CAPS2, PSD3-AS1,
ESM1, ENSG00000255045, ALDH3A1, HAUS1, MKKS, ZBED8, HAUS2, MYCL, AC022167.1, SETD1A, ZNF254, ANK2, ARGLU1, H2BC12, RNY1, MIR7111, CFAP299, MRPL28, AL162258.2, SNORD18A, DVL2, SH3YL1, AC092112.1, TRCR1, SOX9-AS1,
RHEB, GPSM2, DENND6A-DT, MDFI, ALG1L9P, ASCC2, G2E3, ENSG00000257155, ACTR10, SEMA4B, COA7, ENSG00000232298, CCDC24, ZNF550, GFM1, SRSF8, PSMD4, PPP1R3C, AC084211.1, ASAH1, ENSG00000259378, LOC107986163, MIR4425, DAB2, SEC24A,
KCTD13, SIPA1L2, THBS3, RIC8A, MRPL39, PNMT, NEK6, AADAT, NQO2-AS1, BLOC1S5-TXNDC5, ENSG00000233806, STAG1, GABARAPL1, NANOS3, RNU6-1276P, LSR, MIR7-3, XPO1, LRRC37A3, SNORC, ENSG00000262470, MIR7-3HG, SGPP1, TEX9, ACTR8,
ZNF621, RPL9, SPINT1, LIPC-AS1, LDLRAP1, KIF5C, SEMA5B, ENSG00000215067, MIR4633, SPC24, SLC26A2, MCM5, EPG5, ATP6V1G1, SPTBN1, THNSL1, RREB1, ENSG00000259093, ENSG00000224579, SLC6A8, CCT2, HM13, NOL11, ENSG00000159216, EIF4E3,
APAF1, MLF2, ENSG00000271495, CLPTM1, ENSG00000245910, RPL35A, TAF6L, HBEGF, ENSG00000267188, ATP6V0A2, IER5, TPI1P2, ENSG00000004866, SIPA1L1-AS1, LINC01409, AC138965.2, LOC124903956, LIMD2, AL121906.1, ENSG00000278513, ZNF606-AS1, ENSG00000253549, ARL5B, UBAP2L, ENSG00000255122,
LOC100288637, ABHD13, FCGRT, KLF13, ENSG00000278922, NFYA, GPANK1, KSR1, SLC12A5-AS1, PPIAP63, PRDM10-DT, LINC01928, PLXNC1, LRRD1, WDSUB1, SLC12A6, PPP6R1, ENSG00000224984, CCNB2P1, TRAPPC6B, IPO9-AS1, HARBI1, GATAD2B, ZNF708, TMEM256,
ZFAT, IMPDH2, NCOR1, RNU6-1231P, AC078962.3, PHTF2, TOP3B, AL034548.1, TOMM40, VLDLR-AS1, UGCG, SPDYA, STK36, RESP18, REX1BD, EXT1, OSBPL6, GPSM3, CLDN2, ZNF223, PRRG2, BICRA, AL162171.1, SPOPL, PCBP2,
CCDC9, LINC02579, TAB3, PTPRG, UPP2-IT1, AL161640.1, FUS, CDKN2D, PEBP4, ZBED5, IFI44L, ACOT11, CD68, SMIM19, MIR4525, UNKL, ENSG00000266959, AP001432.1, ENSG00000274259, CCNH, CST9LP2, BTD, GCLC, NMI, BAIAP2L2,
TRUB2, ZRANB2-DT, TMEM141, APOM, ANKHD1-DT, CFAP97, GTF2I, INPP5J, ZNF540, SETX, DHX36, SERAC1, PEX11A, SLC12A9-AS1, MRPL4, VPS45, LST1, MAP4K2, CCND3, VPS53, AC005785.1, RNU6-15P, RBMX, KCNH4, CDCA7,
MAN2A2, GRK6, ATAD3A, SPHK2, AC005736.2, AP1M2, RAB2A, MIR541, PRR14L, GOLGA3, SPTBN4, UCK2, LOC105374308, AC068985.1, VPS37C, ENSG00000253669, TSFM, ENSG00000223478, AL359397.1, GTPBP1, TNFRSF8, AC051649.1, ZZZ3, DDX31, CFAP74,
OAZ1, QKI, PEX16, CHST12, SRBD1, TMEM198, TXNDC9, SMASR, PTBP1, CHEK1, CASC18, TOM1L2, ENSG00000257820, SWAP70, CHRNB2, ENSG00000267314, C1GALT1, ENSG00000258230, GALNT7, ZHX1, MARCHF10, ENSG00000237753, AC092720.1, AC009269.3, NT5DC3,
PRANCR, ATP1B1, SNX29P2, AL390066.1, NAP1L1, ENSG00000256500, AC072062.1, NCSTN, YRDC, AL592146.1, MED12L, LINC01111, IL20RA, SBDS, B3GALT4, CYB561D2, SPINDOC, LMLN, PDIK1L, INAFM1, AC013565.3, KBTBD2, DNAH12, EDN1, ENSG00000253702,
CYP17A1-AS1, CRPPA, COPB2, ENSG00000256206, TRMT10C, ACADS, BNC2-AS1, BACC1, CHRNA7, MAD2L2, IL22RA1, HYAL3, SLC66A1, WDR19, RNF225, POFUT3, LINC01411, RPS20P25, AGBL3, HNRNPR, PHPT1, TMEM170A, DRC9, ZBTB7B, MT-TM,
NIP7, CLIP1, PDCD6IP, KRT19, PDPR, COMMD2, AC009309.1, ENSG00000259827, RNF216P1, HS1BP3, TMPRSS7, LOC101929488, PCF11, AP003419.3, PPP2R5A, TSLIG3B, CDYL, CCDC7, DDX59, RPS4X, RND1, NADSYN1, LINC01128, GALK2, ENSG00000236869,
ENSG00000252284, AC006058.3, GANC, SCN4B, GMDS-DT, DDB1, PEX2, CDK18, GTF2F2, RNASEH1, PIGN, DNAJC10, LINC01623, PTPN13, AL513327.1, SLC6A11, YIPF3, COPS7B, ZNF496, LINC01585, PDRG1, TMEM87B, ENSG00000273129, NEU3, SAYSD1,
RAPGEF6, FNDC11, HLTF, NXN, DNAAF11, ZBTB38, GIT1, LINC00954, CEP78, UROD, DPP3, IL4I1, AC021016.3, SON, CLPP, PHF20L1, PPBP, ACTBL2, TRIM15, ZNF114, ENSG00000246877, IQSEC1, LRIF1, HLA-DOB, UVSSA,
AC006947.1, KLHL8, SCNN1D, ERMP1, B3GNT5, ENSG00000282527, DUSP3, FABP3, SIRT3, RNF167, LINC01399, RSPRY1, WASF2, ACP1, ENSG00000236911, SHISA5, WDR33, EFCAB10, ENSG00000273432, UBR5, ENSG00000259784, KLHDC2, POFUT4, CEP19, B3GALNT2,
ENSG00000283580, AC093752.2, RMC1, AGAP1, AP4E1, ZNF654, EXOSC9, LINC01359, STAG3, ENSG00000223734, AC138393.3, MYC, HEATR5A, EXPH5, RPS6KA2, REL, COG2, GNA13, LIX1L-AS1, CCNI, PCNA, PTGER4, TMCC3, SAMD12, AMIGO3,
MYOM2, LOC105371574, UBA5, SERPINB1, CPAP, RHOT1, ENSG00000237892, ELP2, ZNF800, AC008268.1, AL683887.1, LOC124904411, MYO9B, AC004771.4, KAT7, GPD1L, HECW2-AS1, MALRD1, ENSG00000274760, RNA5SP159, AC003988.1, FBLN7, ENSG00000262831, SLC44A3-AS1, RN7SL299P,
C2orf76, PKP2, OSGIN1, BRMS1L, AGBL2, UBAP1, ENSG00000260992, SCPEP1, SLC52A2, AC018742.1, TNFSF13, CYB561, AAK1, SMYD2, TMEM14C, VPS37A, NEU1, ATP23, PDPK1, TRBV12-2, MIR3944, STAP2, ADAMTS1, ENSG00000279140, YIF1B,
ZNF585A, SLC25A40, CTTNBP2NL, ASB6, ZBED5-AS1, CENPC, ENSG00000253720, GLO1, ZSCAN22, MIRLET7IHG, AC005288.1, THBS1, MALT1, DUBR, ZNF706, MIR5091, SNORD2, GALK1, NSL1, LOC101929270, HRCT1, SEPTIN7, SNX15, NUP205, MRPL50,
COQ2, LINC01635, ATP7B, RAB25, FAM86HP, SHC1, RCOR2, RNU2-42P, ADGRG5, PIERCE2, ERCC2, PSME3, ENSG00000266955, ZNF408, ZNF57, MED9, AC138932.2, ZBTB45, DKK2, UNC5CL, RNU6-431P, GOT1, FAM220A, UTP15, REL-DT,
ENSG00000225779, CALM2, ENSG00000152926, TUBB2A, ENSG00000257097, MAGOH-DT, NPTN, SKIC3, NACA, RABEP1, MIR23A, COA5, CYTH1, ZBTB24, COX20, BTBD19, ENSG00000260455, DNTTIP2, AL450344.3, AOX1, MIR5588, BLM, AC135050.4, RINT1, NR2F2,
PRDX2, DBP, ENSG00000280734, BAG6, ZNHIT6, FAXDC2, OBSL1, RNA5SP399, USP28, ALDH6A1, ZNF486, NLGN2, TMEM253, GPRIN1, RHPN2, SRD5A1, ZFP14, NDUFS3, NDUFV1, ATP5MC1, EDRF1-DT, EML6, RPS5, SNORA24, LTBR,
SLC67A1, RRAGC-DT, LYSET, TM9SF1, ANKFY1, WDR83OS, BMS1P1, SLC26A7, AP3M1, PIBF1, CSE1L, RALGPS1, GCHFR, NIPAL1, TRIM63, TMEM50B, FRMD3-AS1, MZT2A, PGBD4, NUDT8, WRN, FTLP10, SNX29, PPP1R14B-AS1, ENSG00000228624,
NHLRC1, HIST1H3C, PIGV, RPTOR, PAK4, ENSG00000260622, MAOA, NUP35, KDSR-DT, NCOA1, ZNF217, PPAT, ENSG00000280426, RNU7-1, ENSG00000272967, LINC02733, DBF4, B3GNT2, DNAJC17, PALMD, DMBX1, AC145423.3, ARF4, AC011445.2, ENSG00000280132,
ZHX1-C8orf76, TRIM6, DEAF1, USP43, USPL1, ENSG00000253884, NCOA7, AL133396.2, PXN-AS1, MDH1B, TRIM39, MED17, DDX28, S100A4, OST4, C1orf52, PIK3C2A, CDKN1A, AC112907.3, ENSG00000233825, C16orf95, ENSG00000241146, FBXO45, PIP4K2C, ATF5,
CEP70, ENSG00000259522, ENSG00000259347, ARHGAP40, DGKA, CD163L1, SMYD4, MPHOSPH6, PRIM2, AL353600.1, CRLS1, NUMA1, HOXA13, PRPF39, MTNAP1, ENSG00000230695, UBAC1, ENSG00000272888, SLC9A5, AC117462.1, ENSG00000250600, ENSG00000272195, GRAMD4, ELP5, MATCAP2,
PDK3, ANKZF1, PRKAR2A-AS1, VCPKMT, MTR, PIP4K2B, ENSG00000186854, HIF1AN, BAZ1B, AP1S2, HCG25, ENSG00000263809, IFT56, DR1, AC127002.2, CD274, ADAMTSL4, RPRD1A, NR2E3, ATP1B3, SLC25A24, METTL17, KIFC2, JSRP1, BSDC1,
ZRANB2, TMEM138, C9orf40, TP73, RWDD4, LINC02209, NOS3, MYORG, ELP4, NCEH1, SOCS4, SLC25A39, KCNJ5-AS1, LRCH3, AP000936.1, UNC45A, C3orf62, XTBD1, ENSG00000272896, AC090213.1, HR, MIR4521, ZNF565, TEX30, LTAP1,
TARBP2, CISH, RPS27AP6, ENSG00000231566, AC010761.5, GSTO2, SNX3, NOL6, SENP2, SLC25A45, TMEM144, CLP1, KATNAL1, H4C3, RPL7P30, DNAAF19, APP-DT, ENSG00000258552, CSTF2, SUB1, TNFRSF1A, C20orf141, IFT74-AS1, MCCC1, AL080276.2,
RNU6-992P, EWSR1, BAALC, ZNF140, CDK5R1, BRICD5, YBEY, CLTC, AP000842.1, LDLR, JOSD1, JPT1, PRR5L, ATP5IF1, PSMG1, NLRC5, GEMIN6, CSTF1, RNU6-919P, FCRLA, MIR549A, AC015819.2, FRMD4B, EIF2S1, LINC00680,
CDH3, EIF4EBP3, TTC38, RPL10, GDI2, SECISBP2, CREG1, GRIA1, CES2, ENSG00000263307, PDZD9, TREM1, RNF227, KIAA1958, RPAP2, MED26, ENSG00000260233, PAMR1, PABPC4, GANAB, AC114488.3, C15orf61, ATOSB, YIPF7, ODAPH,
POGZ, ATL3, MRPS5, SHQ1, TNPO1, TM4SF4, ZNF232-AS1, ACOD1, ATF4, MAPK8, NUP37, ENSG00000258179, ENSG00000278977, SH3GLB1, LOC124903667, ARPC5, ENPP1, IER3, LOC124904640, CLCN4, MFSD1, ENSG00000260714, GPR6, SIRT1, ZNF324,
ODF2L, WBP2NL, SDF4, SZRD1, ENSG00000279422, CPS1, MIR4477A, FNDC3A, HOXC13, SUPT20H, FALEC, TTBK2, DYNC1I1, AC069213.1, ZNF787, MYL12-AS1, CRACDL, AC120498.9, VTRNA1-2, ENSG00000226435, ENSG00000267191, AL513211.1, OR1X1P, INTS13, ENSG00000260729,
NOC4L, ENSG00000159712, ENSG00000251614, OSBPL11, RSAD1, MED11, SNHG20, FAM53B, VPS37D, CWC22, CHCHD5, NUP155, FAM168A, EXOSC3, OSBPL3, EXD3, AC016738.1, ZNF497, ATP6V0CP3, TBC1D3P7, MRPL53, DDX50, DTNA-AS1, ZNF416, CIAO2B,
ENSG00000261348, RAB39A, TMX2-CTNND1, LAMTOR2, SF1, MIR2113HG, TSPAN17, RNU6-128P, AFMID, NPB, KCNQ4, MARCKS, AC022916.4, BUD23, RRAS2, GTF2E2, TFAP4, GSTCD, SLC25A12, AL390728.5, MZF1, FIGN, ENSG00000188002, TBC1D10A, PNP,
R3HCC1, ENSG00000254275, RNA5SP304, AC126118.1, AFTPH, GABARAPL2, SLC2A14, ARHGAP42-AS1, ENOX2, MSH3, PLEKHN1, MTRF1L, BFSP1, GFOD2, NCK1-DT, ENSG00000273018, STK4, PPIL6, C3orf18, FAM199X, COX7B, MAFB, EIF4E, MLF1, ADTRP,
CELSR1, ARHGEF2, SEC22A, MUC12, YARS2, GSTP1, LINC00933, SLC7A7, AC079760.1, SYCP2, STX3, SRRM3, RBM4, UTP25, ENSG00000283156, GRHL1, C9, SRXN1, MIR3180-4, ENSG00000272476, DDX60L, THOC5, GSTA4, PLEKHA8P1, RABGAP1,
HOXC5, UBE4B, AL139287.1, ENSG00000258982, NDUFA10, CCDC83, CNKSR1, TMUB1, OAZ2, ADCK5, ING2, CCDC148, CMTM4, ENSG00000244167, AP006623.1, RNF180, AC011468.5, DYNLL2, LRBA, CHD4, TM9SF4, ENSG00000280129, ENSG00000213888, AC133552.5, FAM241A,
C1RL, WDR37, UTP4, AATF, ATP5F1A, ANKRD6, ARL13B, ENSG00000280607, SLC35A5, LAMB2, SEC24D, AC016907.2, LRRC9, ENSG00000267583, FUT8, LOC105369167, SH3TC2, SNRNP27, TNFRSF10A, KRT10-AS1, LITAF, THOC6, RNU1-8P, H3C6, PHTF1,
GDF5, ZNF134, MIR210, AC002470.1, ELMOD3, MIR570, ARHGAP19, GATC, SAT1, CDC16, ENSG00000254635, NCAM1, ENSG00000254853, LOC101929269, NT5DC4, ELAPOR1, SLC45A4, ADNP, LCMT1-AS1, ESCO2, COP1, RNU6-9, RNA5SP493, NXPH3, EAPP,
ZNF155, NRG4, ENSG00000257221, PREPL, CSE1L-DT, AGBL5-AS1, TSEN34, TUBE1, ZNF205, UBFD1, RPP21, WBP1, ZNF615, CTIF, NXF1, EPHB3, PITRM1, HSPA2, SUFU, ORC5, ENSG00000283234, NDRG1, ENSG00000261045, TRIM23, OR10S1,
IL36G, ENSG00000258539, ENSG00000261717, BCAS4, ARSA, LOC100506474, AC011374.1, AC009720.1, AJ009632.1, MAPK3, BOD1, MRPS34, AL121761.1, ENSG00000260239, DLST, BET1, C1orf35, DNAI4, SDHB, RAB27A, SRSF6, AL391069.3, ENSG00000236932, CDC25A, ENSG00000279423,
C11orf68, OSER1-DT, CIAO2A, SUGT1, RPL17P30, MIR3929, ZNF577, MTHFD1, RB1-DT, SLC12A2, UBN1, MTF1, DLK2, ESYT3, SMARCE1, RND3, RF02164, NCBP2L, CLUL1, SPCS3, MIR584, AC100835.1, FBXO31, ST3GAL5, AL354919.2,
CALD1, UBE2V2, AL109954.2, MIPEPP3, ARMC6, RARB, NIF3L1, CPED1, ENSG00000219314, RAB34, PRDM8, VPS39, EIF4BP4, ESRRA, CYBA, AC011468.3, DUSP12, BMAL2, ATP6V1B2, SLC25A26, TRAV40, OXA1L-DT, TRIM16, MATR3, RPS20P29,
PDGFA, GOT2, ANLN, GBP3, NPM3, AL358790.1, MEMO1P4, RGS3, SLC7A6OS, CISD1, TSLIG2, LIPG, SH3BP2, ENSG00000266604, GALM, FER1L5, RTCB, CEP290, GPN2, ABI3, SINHCAF, ATP6V0B, TEAD4, CFAP58, CTDSP1,
ENSG00000239828, AL158835.2, ENSG00000241907, NCLN, ZNF670-ZNF695, ENSG00000273046, BTBD1, FBLN1, COMMD9, KIFAP3, CCDC82, AC118755.1, NDUFAB1, ENSG00000237005, TIPARP, HDGF, RNA5SP155, JAGN1, AGO2, MT-TW, KDELR1, MTMR9, ATAT1, UBAC2-AS1, ENSG00000251537,
AC124045.1, ENSG00000235159, ENSG00000281348, SIRT5, ENC1, DYNLRB1, TAX1BP1-AS1, GSTK1, LINC02985, SLCO3A1, SIGMAR1, NPHP1, CENPA, AL512604.3, SCAF1, ALKBH3, FBXO38, ENSG00000235549, PLD3, AP006748.1, SLEAR, GRK2, HNRNPAB, PEX14, OLMALINC,
RNF32-DT, RBM27, RUFY2, FNBP4, ABCB5, RAB3IL1, KBTBD6, GLRX5, NDEL1, CDC42EP4, SLC61A1, ENSG00000180071, SNORD27, ENSG00000230955, SPTAN1, TESK2, PYROXD2, ZNF524, NEK5, CSNK1G3, LINC02901, AL139099.1, FO704657.1, BTN2A1, LOC105372430,
ENTPD6, MELK, SNORD45C, SHKBP1, PTPA, MRPS33, NDUFA12, ZNF337, RN7SL346P, PAPSS1, TRAM2, AL355472.2, ARHGAP29, GPR137, OPA3, HSD52, Z95114.4, STAM-DT, LINC01569, AP004609.1, PRKAG2, AC145207.2, NOD1, SLMAP, ZNF391,
KLK8, HMGN1, RTF2, ENSG00000231584, UBE2R2, ABCA7, H4C6, IZUMO4, RTTN, ENSG00000228340, RPL36AL, TRGV7, PPP1R16A, APOBEC3B, ARHGEF7, RPP14, B9D1, ENSG00000263873, ENSG00000232104, TTC41P, RBKS, NDUFAF7, CD320, AC114956.1, SOS1,
AP001107.2, GPR162, AP001160.2, ENSG00000279306, BCL2A1, SHMT2, SRF, SARDH, RALGAPA2, ETF1, TMEM53, ENSG00000227745, IRF7, HSD11B1L, ENSG00000261429, SH2B3, MACROH2A1, ISCU, CNOT10, AC008875.1, AC026202.2, MIR548AL, NR1D1, WDR45B, EFEMP2,
AL732314.6, ENSG00000233858, HAGHL, MBTPS1, SCAMP5, DYNLT4, NLGN4Y-AS1, MIR4515, CCER2, STAU2, TMEM126B, PIK3R2, HNRNPU, PTP4A1, PARK7, NTMT1, MIR6853, AC096736.1, LOC389602, MMADHC, RAB2B, ZNF736, NDUFS6, PDE6D, CTDSPL,
AL592295.4, SLC2A4, ALDH3B2, LYRM2, AC106028.2, LRSAM1, PDE5A, PLGRKT, ENSG00000226968, GPATCH11, ENSG00000270673, FOXN2, SDHD, TESK1, AC103952.1, EIF2AK4, MKRN2, GOLGA4, CD83P1, SLC52A3, APTR, AC004156.1, LINC02236, CNOT6, WDR74,
ZNF573, EFCAB12, LMAN2L, NBPF26, GATA3, AP001269.4, FKBP14, ELOVL1, ENSG00000261423, METTL8, EPB41L4B, ANKRD31, ENSG00000236677, NKIRAS2, LIX1L, CENPT, METAP1, RNF24, LOC124901405, DAZAP1, GDF9, AC069234.1, RAB3A, SNORD14B, FASN,
UNC5B, ACTN1-DT, PPP1R7, DTWD2, LINC00339, PKIB, SENP6, ZNF256, MYLIP, LINC01909, SKA3, ENSG00000259080, ABL1, TBCB, CDK9, BMP2K-DT, CCDC125, KDELR2, RIMKLB, KIF14, DESI2, NRL, MFF, EXOC6B, USP5,
MIR647, DCST2, CEP20, MIR6090, VPS16, TSC22D1, KLRD1, ITGB8, METRNL, FAHD1, FASTKD5, PLXNB2, MTMR10, SQLE, ZNF169, LINC01605, TLE6, NRM, AP001172.1, MON1B, GFI1B, MBOAT1, AL513314.1, DMAC2L, PXK,
NDRG3, ENSG00000243538, FSIP2, ADH5, NFE2, ABCF2, FAM86JP, ENSG00000258677, TECR, TINAGL1, ASB5, B3GNT4, COL9A2, ENSG00000218996, ABCA17P, LINC00471, RBM7, CAB39, SENP7, ATAD2, CFAP184, C2orf92, PSME2, NFIB, TTC23,
REEP3, ENSG00000244510, ENSG00000259003, PIGB, CXCR1, TUBAL3, RBM8A, RAET1L, ANKS6, LOC100505942, SLC22A11, PLS1, C8orf58, MPHOSPH9, DET1, TENT5A, XPO5, TDP2, CTC1, PLEKHG2, YJU2, LINC00460, CCDC117, MZT1, RANBP3,
OBI1, ARSD, DAP-DT, GEMIN2, MIR548AQ, RAB3GAP2, PIGP, CBFA2T2, PELI3, MIR6515, RPP30, MEST, ENSG00000273154, OSBPL5, TTC12, ENSG00000227540, TSSK2, PGM1, SNX33, VCPIP1, SCUBE2, ZYX, CHPF, METTL18, ENSG00000226412,
TRAK2, R3HDM2-DT, NUP50, ENSG00000225226, CHROMR, TPR, THAP10, ENSG00000267280, ENSG00000205682, AL355297.2, ATP5PB, KDM4D, TFEC, MORC2, ENSG00000237775, ATP2C2, ENSG00000229582, RMI1, MOB1A, GSDME, SPATA20, DDX23, VASP, RNVU1-27, FOS,
SAXO5, RNA5SP490, HINT1, SEC11A, CTNS, TMEM51-AS1, RNASET2, ZNF133, ENSG00000283162, FRMD6-AS1, VTRNA1-3, ETFA, AC004241.4, ENSG00000176124, ZNRF2, SASS6, PTP4A2, PPFIA1, ENSG00000255270, ZNF407-AS1, NSD3, TOMM5, RFC2, ARTN, AC096649.1,
ASTL, RBM38, ENOSF1, DGUOK, CHLSN, ENSG00000186448, CZIB, UBAC2, NPAS1, PHF11, AGFG1, CREBZF, VPS26A, FHL2, FAM221B, PACRGL, CRTC3-AS1, H4C2, AC104389.2, HSPA5, SCAMP4, GRID1-AS2, ERI1, ZBTB37, B4GALT3,
NAIF1, POLR3E, CNOT4, SLC31A2, BAIAP2, SUCLA2, UGT1A6, FAM13B, NKAPP1, IFI6, DLG3, ENSG00000271680, ENTPD1-AS1, TBC1D2B, DHX16, RAB28, CALHM3, NALT1, DLAT, ADHFE1, LINC01547, FHIP1B, CASC2, TTC14-DT, ZNF24,
POLR3A, ENSG00000254929, WDR76, EIF3L, DDX55, GON4L, TRIP12, NISCH, WHR1, RNF207, LINC01140, NPRL2, TTC39C, ANXA11, MPP4, SLC39A6, ZNF689, ENSG00000245552, TASOR, PPOX, EMBP1, PLD5, ENSG00000221990, DRC8, ARL6,
KAT8, VWA3B, DPF2, ARRDC4, DBNDD2, AC021594.2, GPR180, AC004917.1, SGK1, CATIP-AS1, ZNF433-AS1, TBC1D8, FN1, MED28-DT, ZBTB6, H1-1, TRMT61A, COLGALT1, ITGA3, TRIM26, SLC12A4, BCAN-AS2, RANBP10, LINC01745, ANG,
WDR77, ZNF589, RBM6, ENSG00000254527, PLOD3, MST1, MYBPHL, ROCK2, NEDD4L, RNU6-520P, ZMIZ1, SPART-AS1, TIPE2, PIGC, NEK4, PFKFB3, YWHAG, TEDC2-AS1, TMED7-TICAM2, RHOB, ENSG00000256591, AC006159.2, KCNJ6, TICRR, TIMM17A,
ENSG00000252296, HSPA12A, ENSG00000244668, STING1, MRM1, AC023509.3, PLEKHF2, PPIL3, CFLAR-AS1, ZNF586, AC064801.1, ZNF703, SNHG3, RAMAC, IL18R1, LINC01511, ENSG00000257839, SERTAD3-AS1, LOC101929609, MX1, SNHG29, MRPS30-DT, FAM168B, LOC124901995, AMD1,
FKBP15, ENSG00000260608, TMUB2, ENSG00000257355, CASTOR3P, AL596094.1, ENSG00000261002, DMD, DZIP3, TYMP, TMEM127, ENSG00000205488, PITPNB, AP5M1, TRIM46, BHLHE40-AS1, SNORD19, ENSG00000251151, RAB35, BEST3, TBL2, ST7L, BSN-DT, ZNF264, NOCT,
PELI1, SRP54, NFIX, ARL8B, HINT3, GTF2E1, TIMM10, GLRX, YWHAEP3, LOC101929470, RUSF1, ACOX3, DKC1, MIR7974, TIMM10B, TOGARAM1, DHFR, MARVELD2, PTPRH, ANXA7, COTL1, ENSG00000260806, POLR3D, SH3KBP1, KNL1,
B3GALT6, LINC02613, LINC02725, ZBTB18, GOLM1, SKAP2, RBBP6, TMX3, PSPC1, ENSG00000261595, HCG9, OTULIN-DT, KAT5, RPL23AP82, ABCA15P, AC105137.2, VPS54, RPL11, CEMIP2, ENSG00000261029, IL1B, HAUS5, HDAC5, EXOC8, HEXD,
GIRGL, ENSG00000260905, RNU6-782P, ENSG00000232455, ENSG00000227034, AC022007.1, TEAD3, IBA57-DT, PIAS2, SMC6, ZNF132, MIR8062, NUDT9, SLC2A1-DT, PLOD2, ARPC1A, NFKBIZ, RPF2, NAGK, NPHP3, TRMU, SMAD3-AS1, RNA5SP86, RPL22P3, MTOR,
ZNF250, BCL3, ENPP3, WDTC1, ST3GAL1, ZNF16, RBM15, ENSG00000233860, NDUFAF1, BRF2, KLHL12, ENSG00000254791, MKLN1, SELENOS, NASP, LINC01132, RECQL5, AC004825.2, AKR1B10, CTSE, ENSG00000232098, MAPKBP1, HNRNPA0, SPRR2D, C4orf46,
GPC1, TXNDC12, RNA5SP90, RNU5A-8P, MZT2B, RPL22, COL4A5, ENSG00000259418, LLGL1, TRAP1, EFNB2, SYTL2, LRRN4CL, MIR4710, UACA, ATN1, NUP93, SSR3, TIAL1, ANXA2R, PPP3CA-DT, RFX5, AC104123.1, METTL26, ALDH1L2,
RPL37P18, ENSG00000261427, POU6F2, BMPR2, AL137224.1, HSDL2, TMCC1, H3P3, PPP1R42, LINC01778, KHDRBS1, DNMT1, AC026333.3, NDUFC1, LINC02882, PSMD12, ROGDI, GINS4, TAF13, ENSG00000261635, MRPL2, BICD2, GMEB2, MITF, AP001596.1,
CSF2, DERL1, AC100778.3, ENSG00000214900, LINC02550, CHP1, PARPBP, LOC105375826, FTSJ1, AL158151.3, LENG1, BCDIN3D, HNRNPDL, MT1E, NYNRIN, GPC2, TMEM191A, EXOC4, LAMB1, SNX16, AC018690.1, REEP6, AP2B1, RAG1, IL40,
ENSG00000279590, WNT7A, UTP20, HNRNPH3, AZIN2, ZNF200, AC135178.4, AP000944.1, TENT4A, RAB8A, C19orf33, CRK, ENSG00000262304, AGA, ILF3-DT, IPO9, CHST11, CKLF-CMTM1, M6PR, CAPN5, ZC3H11A, ENSG00000279407, NUP214, CAMK2B, RNVU1-3,
AL356441.1, ENSG00000277072, HNRNPC, ZNF816, LINC01944, PDS5B, ESRG, ENSG00000232879, NCBP2, LOC105374768, SLC29A3, MIR4492, ENSG00000205534, EXOC7, ZNF607, AC013451.2, C5AR1, KRT10, WEE1, AC083843.2, LINC00467, RPLP0P2, ZNF230-DT, TTK, UPF3A,
NEIL3, ENSG00000271128, ASXL1, PALD1, ETNK1-DT, THAP9, HSPB1, ENSG00000256083, AC243965.2, ENSG00000258881, AL583803.1, GPT2, PLCD4, ARHGDIA, SIGIRR, OAS1, FERMT1, SWT1, EEF1G, RAP1GDS1, MAP4K3, ENSG00000279524, CATSPERD, NEDD8-MDP1, ENSG00000267375

Factor: PRMT1 (protein arginine methyltransferase 1)
